# VB4(WBbt:0004638)

Organism: Caenorhabditis elegans
Source: WormEnrichr library Anatomic Associations WormBase 2018
Set type: genes associated with an anatomical structure

Genes (12):
ace-2, bnc-1, ceh-12, cfi-1, cho-1, dbl-1, del-1, exc-7, pag-3, ptl-1, unc-17, unc-6
